# cardioblast differentiation

Organism: Homo sapiens
Source: miEAA, miRPathDB GO Biological process mature

microRNAs (16):
- hsa-miR-378e
- hsa-miR-200a-3p
- hsa-miR-378d
- hsa-miR-4520-2-3p
- hsa-miR-378f
- hsa-miR-9-5p
- hsa-miR-378i
- hsa-miR-200b-3p
- hsa-miR-199a-5p
- hsa-miR-9-3p
- hsa-miR-378h
- hsa-miR-378c
- hsa-miR-422a
- hsa-miR-200c-3p
- hsa-miR-378b
- hsa-miR-4693-5p
